GLYAT
Homo sapiens, miEAA, miRTarBase mature

microRNAs (18):
- hsa-miR-1281
- hsa-miR-1304-3p
- hsa-miR-1307-3p
- hsa-miR-1539
- hsa-miR-1976
- hsa-miR-3193
- hsa-miR-4284
- hsa-miR-4485-5p
- hsa-miR-4638-5p
- hsa-miR-4772-3p
- hsa-miR-498-5p
- hsa-miR-5693
- hsa-miR-660-3p
- hsa-miR-6741-3p
- hsa-miR-6791-3p
- hsa-miR-6829-3p
- hsa-miR-6890-3p
- hsa-miR-891a-3p
